Relations of Homo sapiens PRELID3A in curated interaction databases, through Pathway Commons

PRELID3A interacts with AMN1 (BioGRID) [PMID 33961781]; DDX39A (BioGRID) [PMID 32393512]; H3C1 (BioGRID) [PMID 26527279]; H3C10 (BioGRID) [PMID 26527279]; H3C11 (BioGRID) [PMID 26527279]; H3C12 (BioGRID) [PMID 26527279]; H3C2 (BioGRID) [PMID 26527279]; H3C3 (BioGRID) [PMID 26527279]; H3C4 (BioGRID) [PMID 26527279]; H3C6 (BioGRID) [PMID 26527279]; H3C7 (BioGRID) [PMID 26527279]; H3C8 (BioGRID) [PMID 26527279]; HNRNPH1 (BioGRID) [PMID 26760575]; KXD1 (BioGRID) [PMID 33961781]; LMNA (BioGRID) [PMID 24623722]; PSMA3 (BioGRID) [PMID 25416956]; SMAD1 (HPRD) [PMID 15231748]; TRIAP1 (IntAct/BioGRID) [PMID 28514442, 33961781]; UBE3A (BioGRID) [PMID 33961781].